Organism: Homo sapiens
Source: Harmonizome dataset DISEASES Text-mining Gene-Disease Association Evidence Scores
Set type: disease
Association: gene-disease associations from automated text-mining of biomedical literature
Measurement: association by text-mining

Genes (16):
F5, F2, F3, F8, F7, MCFD2, MMRN1, SERPINA5, COX5A, TFPI, LMAN1, F9, PROS1, VWF, F10, CD52

Gene list: factor v deficiency
OMIM mapping confirmed by DO. [SN]. (Human Disease Ontology, DOID_2216)
